# urinary tract smooth muscle contraction

Organism: Homo sapiens
Source: Harmonizome dataset GO Biological Process Annotations 2023
Set type: biological process
Association: gene-biological process associations from curated gene annotations
Measurement: association by literature curation

A process in which force is generated within smooth muscle tissue, resulting in a change in muscle geometry. This process occurs in the urinary tract. Force generation involves a chemo-mechanical energy conversion step that is carried out by the actin/myosin complex activity, which generates force through ATP hydrolysis. The urinary tract consists of organs of the body that produce and discharge urine. These include the kidneys, ureters, bladder, and urethra. (Gene Ontology, GO_0014848)

Genes (1):
- ATP2B4 (ATPase plasma membrane Ca2+ transporting 4)

Link: http://amigo.geneontology.org/amigo/term/GO_0014848
